# intermediate part of StrSe

Organism: Mus musculus
Source: Enrichr library Allen Brain Atlas
Set type: genes expressed above or below the brain average in a brain structure
Resource: http://www.brain-map.org/

Up-regulated or higher (301):
4933427D14Rik, Abcc6, Acvr1c, Adcy5, Adora2a, Ak7, Akap14, Alcam, Alx3, Ambp, Ankrd17, Ano1, Ano2, Ap1m2, Apold1, Aqp8, Arhgap25, Arpc5, Asb11, Ascl1, Aspm, Astl, Atg9b, Atp2b4, Atxn1,
Bcl11b, Bet1, Bhlhb9, Brdt, C11ORF91, C11ORF96, C12ORF60, C1ORF115, C1ORF50, C1qtnf3, C9ORF116, Cacna1e, Cacna2d2, Cacng5, Cacng8, Carf, Ccl5, Ccnd2, Ccnyl1, Cd274, Cdh8, Cdhr4, Cenpo, Chn2, Chst10,
CHST6, Chst7, Clec5a, Clhc1, Clic4, Cltrn, Clu, Cntn3, Col25a1, Col6a1, Col9a3, Cotl1, Cpne5, Cpne7, Cpne8, Crhr2, Csn3, Cst6, Cuzd1, Cxcl14, Cxcl5, Cysltr2, Dcstamp, Dek, Dgat2,
Dgkb, Dgkg, Dhrs9, Diaph1, Dlk2, Dlx2, Dlx6, Dock10, Dock4, Drd2, Dtl, Dusp2, Dynlt5, Ecel1, Edn1, Efhc1, Egr1, Elfn1, Enpp4, Entpd8, Epcam, Eri1, Ets2, Ezr, Faim,
Fbxo48, Fem1c, Fgd5, Fgfbp1, Fos, Fut7, Gad1, Gad2, Gadd45g, Gal3st2, Galnt13, Galr1, Gbx1, Gdpd2, Gfra1, Gjb4, Gkn1, Glp1r, Glt6d1, Gnai1, Gnal, Gnrh1, Gpr3, Gpr6, Gpr65,
Gpr88, Gprc5a, Gprin3, Grip1, Grk5, Guf1, Hacd4, Heatr1, HIST2H3A, Hmgcs2, Hmgn1, Hoxa6, Htr1a, Hunk, Hydin, Idh2, Il31ra, Il4i1, Ing2, Inhbc, Iqcf1, Iqcg, Isg20l2, Itm2c, Ivns1abp,
Kcnip2, Kcnj2, KIAA1211L, Klhl21, Krt17, Lipf, Lman1l, Lmnb1, Lratd1, Lrrn3, Ltbp1, Ltk, Ly6h, Lypd1, Lzts1, Magel2, Man1a, Map3k1, Mapk15, Mc3r, Mdc1, Mfap3, Mfge8, MGC50722, Mid2,
Mlana, Mrps11, Msrb3, Myo10, Myo5b, Mzf1, Nab1, Ngef, Nmrk2, Npas2, Nr0b2, Nrp2, Nts, Nxph1, Nxph2, Ocel1, Odad2, Or4k1, Palmd, Pcdhb1, Pde10a, Pde9a, Penk, Pex7, Pgap1,
Pgls, Pik3c2a, Pip5k1b, Pkp4, Pla2g4f, Plb1, Plcb1, Plch1, Plekha7, Postn, Ppara, Ppil6, Pptc7, Prc1, Prf1, Prkca, Prkcd, Psma8, Ptpn1, Pus3, Pyy, Rabif, Ralyl, Rarb, Rarres2,
Rasd2, Rbbp6, Reg3a, Reg4, Rerg, Rest, Rgs2, Rgs20, Rhbdl3, Rhpn1, Ric8b, Ripor2, Ripor3, Rnf183, Rnf20, S1pr1, Scgb3a2, Scn3a, Scn5a, Sema5a, Sh2d6, Sh3tc2, Slc10a2, Slc12a1, Slc22a2,
Slc24a4, Slc32a1, Slc35f1, Slc8a1, Smurf2, Snx33, Snx5, Sox2, Sp8, Spg21, Spock3, Ssbp4, Stard5, STRA13, Svop, Syt14, Syt4, Taar6, Tatdn3, Tbk1, Tceanc, Polk, Tff3, Tfpi2, Thrb,
Tiam2, Tm4sf20, Tmem131l, Tpo, Tprkb, Trhde, Trim40, Trp53, Trpc4, Ttc23l, Uhrf2, Unc45b, Unc79, Upb1, Usp42, Wdr25, Whrn, Wif1, Xpr1, Zdbf2, Zdhhc11, Zdhhc7, Zfp207, Zfp521, Zic1,
Zic2

Down-regulated or lower (300):
Vps18, Mlec, Mrps27, Mrps18b, Spdya, Jrk, Soat2, Ankrd33, Ercc3, Mul1, Yeats2, Def6, Ccdc82, Plscr3, Arrdc2, ZNF358, Ak3, Slc38a7, Acer2, Itsn2, Acads, Raver2, Cand2, Hlcs, Rab9b,
Parp14, Ifng, Dram2, Lrrc32, Adpgk, Ptgis, Ccr7, Anapc1, Ltbp3, Synrg, Tas2r139, Lrrn4cl, Mrps35, Arhgap24, Rnd1, Ttc33, Ttbk1, Pnpla2, Prpf8, Hmg20b, Cep350, Pnpla7, Agap1, Kif7, Rap1gap2,
Mlycd, Tmem14c, Hoxd12, Optn, Kif26b, Csrp3, Zbtb24, Snph, Gas2, Psmd10, Zfp106, Areg, Lrwd1, Fat1, Nfkbie, Csnk1d, Hps6, Ccdc127, Deptor, Fnip2, Hmox2, Cct8, Ei24, Irx1, Acss3,
Alkbh2, Tspan12, Lypla2, Mob1b, Bcl7b, Taok2, Fbxo2, Arl4c, Napsa, CYP4F2, Letm1, Uck2, Poglut1, Tmem147, Spire2, Prr5l, Tfb1m, Nkapl, Slc28a2, Pou1f1, Zc3hc1, Siglece, Dennd4b, Cytl1, Tmem97,
Adgrg2, Ttc4, Pomt1, Pkd2, Mgarp, Ubxn4, Zfp36l2, Samd15, Mrpl18, Ddi2, Adipor1, Ddx56, Opa3, Pfdn2, Ggct, Crybg2, Pou2af1, Pole3, Zdhhc12, Cars1, Aaas, C1ORF131, Bend6, Aen, Cavin2,
Sirt3, Krt80, Pctp, Nsdhl, Zkscan6, Cstb, Commd9, Ube2f, Sgpp2, Prrg2, Arhgdig, Krt31, C4ORF19, C7ORF55, C9ORF156, Dtx3l, Uba3, Gcsh, Hps3, Nucb1, Gins4, Cpne1, Zbtb8os, Snap91, Numa1,
Shisal2b, Romo1, Glrx5, Wdr44, Mrpl39, Ap3s2, Crebl2, Yars1, Ccdc102a, Tmem134, Gbf1, Nudt17, Zscan30, Dffa, Slc39a13, Sord, Sall2, Rtn2, C1ORF116, Edf1, Ap4b1, Lig3, Pxn, Ptpn22, Rbfa,
Pnpla3, Ube3b, Shprh, Vsig1, Ttc24, Cnot4, Carmil2, Cd40, Pars2, Capn3, Rigi, Timm8a1, Cabp4, Ikbkb, C2cd3, Pgf, Stab2, Zscan29, Phpt1, Slc22a5, Paqr7, Sox21, Tsen2, Sec24b, Lrrc49,
Haus8, C5ORF22, Frmpd1, Zcchc2, Pomp, Chchd5, Fcgbp, C19ORF40, KIAA0895, Dcp2, Bfar, Ccdc63, Blmh, Tlx3, Slc41a2, Ube2r2, Kcnn1, Sec11c, Zfp512, Gle1, Sirt5, Fibin, Ubxn8, Zfhx4, Sdsl,
Rbm38, Tex2, Atg7, Gpr75, Pgap6, Asb13, Cenpl, Clasp1, Ankrd9, Cdk2ap1, Irf9, Mon1a, Csrnp1, Mettl6, Crisp1, Rbm8a, Ndufb3, Stat1, Rpa1, Rmi1, Fes, Tle6, Erbb2, Obscn, Rnf170,
Slc25a20, Tmem208, Unc119b, Exosc4, Kif3c, Wnt1, Ciapin1, Fbxo30, Tmprss4, Acsm3, Fzd9, Krt27, Fam89b, Aig1, Rbpms2, Pdk3, C1ORF198, Mrps25, Fsd1l, Cpap, Scx, Dele1, Coasy, Pskh1, C8ORF33,
Vwc2, Armc7, Mrgprx2, Clcnka, Ccdc22, Mybph, Nop53, Ndufb2, Extl2, Usp32, Hspb3, Als2cl, Rps6ka6, Alkbh5, Arl6ip4, Nrg3, Lamtor2, Ccdc8, Greb1, Pparg, Lcat, Pklr, H2aj, Svil, Fam199x
